microRNA set: QRICH1
Species: Homo sapiens
Database: miEAA, miRTarBase mature

microRNAs (4):
hsa-miR-155-5p, hsa-miR-15b-5p, hsa-miR-218-5p, hsa-miR-186-5p
